Organism: Homo sapiens
Source: Enrichr library GO Molecular Function 2026
Set type: genes annotated to a Gene Ontology molecular function
Resource: http://www.geneontology.org/

Genes (13):
- HLA-DQA1 (major histocompatibility complex, class II, DQ alpha 1)
- TRB (T cell receptor beta locus)
- HLA-DOB (major histocompatibility complex, class II, DO beta)
- CD247 (CD247 molecule)
- HLA-DQB1 (major histocompatibility complex, class II, DQ beta 1)
- CD3G (CD3 gamma subunit of T-cell receptor complex)
- HLA-DQB2 (major histocompatibility complex, class II, DQ beta 2)
- CD3E (CD3 epsilon subunit of T-cell receptor complex)
- HLA-DOA (major histocompatibility complex, class II, DO alpha)
- HLA-DRB3 (major histocompatibility complex, class II, DR beta 3)
- HLA-DQA2 (major histocompatibility complex, class II, DQ alpha 2)
- HLA-DPA1 (major histocompatibility complex, class II, DP alpha 1)
- CD3D (CD3 delta subunit of T-cell receptor complex)

Gene list: MHC Class II Receptor Activity (GO:0032395)
